GO term: spermatogenesis
Species: Danio rerio
Database: Gene Ontology annotations
Description: The developmental process by which male germ line stem cells self renew or give rise to successive cell types resulting in the development of a spermatozoa.
Identifier: GO:0007283
Synonyms: generation of spermatozoa
Parent terms: is a developmental process involved in reproduction; is a male gamete generation
Child terms with annotated genes: spermatogonial cell division (1); spermatocyte division (1); spermatid differentiation (34)
Aspect: biological process
Evidence codes: IBA biological aspect of ancestor; IDA direct assay; IEA electronic annotation; IGI genetic interaction; IMP mutant phenotype; ISS sequence or structural similarity

Genes annotated directly (17):
- bmpr2a (bone morphogenetic protein receptor type 2a): acts upstream of or within, IMP PMID:33060133
- brca2 (BRCA2 DNA repair associated): acts upstream of or within, IMP PMID:20974951
- cdk21 (cyclin-dependent kinase 21): acts upstream of or within, IMP PMID:30763280
- cyp11a1.2 (cytochrome P450 family 11 subfamily A member 1, tandem duplicate 2): acts upstream of or within, IMP PMID:31693487
- dnaaf1 (dynein axonemal assembly factor 1): acts upstream of or within, IMP PMID:27996046
- fshb (follicle stimulating hormone subunit beta): acts upstream of or within, IGI with lhb PMID:26452104
- hsf5 (heat shock transcription factor 5): acts upstream of or within, IMP PMID:30566854
- lhb (luteinizing hormone subunit beta): acts upstream of or within, IGI with fshb PMID:26452104
- mlh1 (mutL homolog 1, colon cancer, nonpolyposis type 2 (E. coli)): acts upstream of or within, IMP PMID:17237513
- sass6 (SAS-6 centriolar assembly protein): acts upstream of or within, IMP PMID:17950723 | involved in, IBA
- si:ch211-225h24.2 (si:ch211-225h24.2): involved in, IEA; IBA
- smc1b (structural maintenance of chromosomes 1B): acts upstream of or within, IMP PMID:34434933
- tdrd6a (tudor domain containing 6a): involved in, IDA PMID:30086300; IBA
- tp53 (tumor protein p53): acts upstream of or within, IGI with ZFIN:ZDB-GENO-130308-4 PMID:23349637
- vip (vasoactive intestinal peptide): acts upstream of or within, IMP PMID:38984720
- vrk1 (VRK serine/threonine kinase 1): acts upstream of or within, IGI with ankle2 PMID:35940133; IMP PMID:35940133
- ythdc2 (YTH domain containing 2): acts upstream of or within, IMP PMID:35305312

Genes annotated directly: involved in, ISS (11):
- alkbh5 (alkB homolog 5, RNA demethylase)
- bag6l (BCL2 associated athanogene 6, like)
- cibar1 (CBY1 interacting BAR domain containing 1)
- hormad1 (HORMA domain containing 1)
- ift20 (intraflagellar transport 20 homolog (Chlamydomonas))
- larp7 (La ribonucleoprotein 7, transcriptional regulator)
- lgr4 (leucine rich repeat containing G protein-coupled receptor 4)
- mettl14 (methyltransferase 14, N6-adenosine-methyltransferase non-catalytic subunit)
- mettl3 (methyltransferase like 3)
- tdrd9 (tudor domain containing 9)
- trip13 (thyroid hormone receptor interactor 13)

Genes annotated directly: involved in, ISS; IBA (6):
piwil1, piwil2, mei4, tdrd7a, tdrd7b, tdrd1

Genes annotated directly: involved in, IBA (6):
- dazap1 (DAZ associated protein 1)
- pafah1b3 (platelet-activating factor acetylhydrolase, isoform Ib, gamma subunit)
- slc71a1-1 (solute carrier family 71 member 1-1)
- spmap2 (sperm microtubule associated protein 2)
- tdrd15 (tudor domain containing 15)
- ttll3 (tubulin tyrosine ligase-like family, member 3)

Genes annotated directly: involved in, IEA (7):
mea1 cdyl m1ap stk33 xrn2 spata6 katnal1

Further genes annotated to more specific terms (34):
rfx2, agfg1a, meig1, cfap20, cep131, drc9, ttc12, dnah3, dnah12, cfap61, yif1b, slmapb, ttll1, dzip1, ropn1l, cfap43, igf3, topaz1, armc2, ttc21a, ythdf2, agfg1b, rnf8, cfap65, cfap206,
cfap157, pld6, adgb, tpgs1, fxr1, abhd2a, abhd2b, ccdc136b, tdrd5
